# hormone-mediated signaling pathway

Organism: Homo sapiens
Source: miEAA, miRPathDB GO Biological process mature

microRNAs (33):
hsa-miR-34a-5p, hsa-miR-27a-3p, hsa-miR-548ac, hsa-miR-1181, hsa-miR-203a-3p, hsa-miR-218-5p, hsa-miR-548h-3p, hsa-miR-2277-5p, hsa-miR-34a-3p, hsa-miR-33a-5p, hsa-miR-155-5p, hsa-miR-18a-5p, hsa-miR-4750-3p, hsa-miR-548bb-3p, hsa-miR-141-3p, hsa-miR-135a-5p, hsa-miR-92a-3p, hsa-miR-1179, hsa-miR-27b-3p, hsa-miR-22-3p, hsa-miR-9-5p, hsa-miR-548z, hsa-miR-205-5p, hsa-miR-21-5p, hsa-miR-4256,
hsa-miR-27a-5p, hsa-miR-138-5p, hsa-miR-130b-3p, hsa-miR-8089, hsa-miR-181a-5p, hsa-miR-206, hsa-miR-548d-3p, hsa-miR-101-3p
